Gene group: Scavenger-like receptors (SCAVL)
Species: Drosophila melanogaster
Database: FlyBase gene groups
Identifier: FBgg0001716
Parent terms: subgroup of Transmembrane receptors (TM-R)
Child terms with annotated genes: Nimrod-type receptors (NIMR) (12); Scavenger receptors (SCAV) (18)

Nimrod-type receptors (NIMR) (12):
NimC4 drpr NimB1 NimB4 NimC2 eater NimB5 NimB2 NimA NimB3 NimC1 NimC3

Scavenger receptors (SCAV) (18):
- CG40006 (uncharacterized protein)
- Snmp2 (Sensory neuron membrane protein 2)
- Snmp1 (Sensory neuron membrane protein 1)
- CG7227 (uncharacterized protein)
- Sr-CI (Scavenger receptor class C, type I)
- ninaD (neither inactivation nor afterpotential D)
- Sr-CIV (Scavenger receptor class C, type IV)
- crq (croquemort)
- CG31741 (uncharacterized protein)
- Sr-CIII (Scavenger receptor class C, type III)
- CG10345 (uncharacterized protein)
- santa-maria (scavenger receptor acting in neural tissue and majority of rhodopsin is absent)
- emp (epithelial membrane protein)
- pes (peste)
- Sr-CII (Scavenger receptor class C, type II)
- CG3829 (uncharacterized protein)
- dsb (debris buster)
- CG2736 (uncharacterized protein)
